double-stranded RNA binding
Bos taurus, Gene Ontology annotations

Binding to double-stranded RNA.

Identifier: GO:0003725
Synonyms: dsRNA binding
Parent terms: is a RNA binding
Aspect: molecular function
Evidence codes: IBA biological aspect of ancestor; IEA electronic annotation; ISS sequence or structural similarity

Genes annotated directly (6):
- ILF3 (interleukin enhancer binding factor 3): enables, IEA; IBA
- OAS2 (2'-5'-oligoadenylate synthetase 2): enables, ISS; IBA
- A0A3Q1M2F6: enables, IEA; IBA
- DHX9 (DExH-box helicase 9): enables, IEA; ISS
- PRKRIP1 (PRKR interacting protein 1): enables, IEA; IBA; ISS
- TARBP2 (TARBP2 subunit of RISC loading complex): enables, IEA; IBA

Genes annotated directly: enables, IEA (28):
AGO2 AGO3 DDX21 DHX36 DHX58 DUS2 EIF2AK2 ELAVL1 IFIH1 MBNL1 MRPL44 MSN MTDH MYH1 NLRP1 RC3H2 RIGI SIDT1 SUPV3L1 TFRC TLR7 TLR8 TUBA1B TUBB4B VIM
WHR1 YRDC ZNF346

Genes annotated directly: enables, IBA; IEA (4):
RC3H1, ILF2, TLR3, DGCR8

Genes annotated directly: enables, IBA (12):
ADAR ADARB2 APTX DHX33 OAS1X OAS1Y OASL PRKRA SIDT2 STAU2 STRBP ZFR2
